Organism: Schizosaccharomyces pombe
Source: PomBase single-locus phenotype annotations

Genes whose perturbation gives this phenotype (1):
- wtf18: wtf18-2 (amino_acid_insertion_and_deletion, Not assayed or wild type, Other) PMID:30475921

Phenotype: meiotic drive suppression
A biological process phenotype in which meiotic drive occurs to a lower extent than normal, or does not occur at all, despite the presence of a gene or allele that normally causes drive. Meiotic drive results in the unequal transmission of alleles, haplotypes, or chromosomes from a parental genome to such that are unequally represented (i.e. the "driver" is overrepresented) among the surviving products of meiosis.
Identifier: FYPO:0006790
Synonyms: suppression of meiotic drive
Parent terms: is a abnormal biological process
